oxidized pyrimidine nucleobase lesion DNA N-glycosylase activity
Arabidopsis thaliana, Gene Ontology annotations

Catalysis of the removal oxidized pyrimidine bases by cleaving the N-C1' glycosidic bond between the oxidized pyrimidine and the deoxyribose sugar. The reaction involves formation of a covalent enzyme-pyrimidine base intermediate. Release of the enzyme and free base by a beta-elimination or a beta, gamma-elimination mechanism results in the cleavage of the DNA backbone 3' of the apyrimidinic (AP) site.

Identifier: GO:0000703
Synonyms: oxidized pyrimidine base lesion DNA N-glycosylase activity
Parent terms: is a oxidized base lesion DNA N-glycosylase activity
Aspect: molecular function
Evidence codes: IBA biological aspect of ancestor; IEA electronic annotation

Genes annotated directly (2):
- ATNTH1 (DNA glycosylase superfamily protein): enables, IBA; IEA
- NTH2 (endonuclease III 2): enables, IBA; IEA
